# intrinsic apoptotic signaling pathway in response to hydrogen peroxide (GO:0036481)

Organism: Mus musculus
Source: miEAA, GO Annotations indirect mature

microRNAs (3):
- mmu-miR-206-3p
- mmu-miR-21a-5p
- mmu-miR-374b-5p
